maintenance of rDNA
Drosophila melanogaster, Gene Ontology annotations

Any process involved in sustaining the fidelity and copy number of rDNA repeats.

Identifier: GO:0043007
Synonyms: rDNA maintenance; ribosomal DNA maintenance
Parent terms: is a maintenance of DNA repeat elements
Aspect: biological process
Evidence codes: IDA direct assay; IMP mutant phenotype

Genes annotated directly (2):
- indra (indra): involved in, IMP PMID:35895823
- CTCF (CTCF): involved in, IDA PMID:21283722
